Organism: Mus musculus
Source: Mouse Genome Informatics, Mammalian Phenotype annotations of single-gene genotypes

Genes whose perturbation gives this phenotype (1):
- Ntf3 (neurotrophin 3): Ntf3<tm1Par>/Ntf3<tm1Par> PMID:8841198

Phenotype: atrium myocardium hypoplasia
decrease in the number of normal cells in normal arrangement in the atrial myocardium, typically resulting in decreased size
Identifier: MP:0010501
Synonyms: atrial myocardium hypoplasia; hypoplastic atrial myocardium
Parent terms: is a heart atrium hypoplasia; is a abnormal atrium myocardium morphology; is a myocardium hypoplasia
